Organism: Mus musculus
Source: DIANA-TarBase v9

Targets supported by HITS-CLIP (137):
- Zfp652 (zinc finger protein 652)
- Msh3 (mutS homolog 3)
- Hsp90b1 (heat shock protein 90, beta (Grp94), member 1)
- Socs4 (suppressor of cytokine signaling 4)
- Celf1 (CUGBP, Elav-like family member 1)
- Yars1 (tyrosyl-tRNA synthetase 1)
- Cggbp1 (CGG triplet repeat binding protein 1)
- Tspan14 (tetraspanin 14)
- Clec12a (C-type lectin domain family 12, member a)
- Ctsl (cathepsin L)
- Fam117b (family with sequence similarity 117, member B)
- Tgm2 (transglutaminase 2, C polypeptide)
- Itgb2 (integrin beta 2)
- Ankrd40 (ankyrin repeat domain 40)
- Ubr3 (ubiquitin protein ligase E3 component n-recognin 3)
- Gnb1 (guanine nucleotide binding protein (G protein), beta 1)
- Ubp1 (upstream binding protein 1)
- Mtpap (mitochondrial poly(A) polymerase)
- Emc8 (ER membrane protein complex subunit 8)
- Tlr8 (toll-like receptor 8)
- Spi1 (Spi-1 proto-oncogene)
- Prkar2a (protein kinase, cAMP dependent regulatory, type II alpha)
- Ncoa1 (nuclear receptor coactivator 1)
- Exoc4 (exocyst complex component 4)
- Sqstm1 (sequestosome 1)
- Dnajb1 (DnaJ heat shock protein family (Hsp40) member B1)
- Capza2 (capping actin protein of muscle Z-line subunit alpha 2)
- Aptx (aprataxin)
- Emp2 (epithelial membrane protein 2)
- Plekho1 (pleckstrin homology domain containing O1)
- Sipa1l2 (signal-induced proliferation-associated 1 like 2)
- Slc39a7 (solute carrier family 39 (zinc transporter), member 7)
- Slc25a5 (solute carrier family 25 (mitochondrial carrier, adenine nucleotide translocator), member 5)
- Hspa5 (heat shock protein family A (Hsp70) member 5)
- Sf1 (splicing factor 1)
- Tagln2 (transgelin 2)
- Arf3 (ARF GTPase 3)
- Slx4ip (SLX4 interacting protein)
- Mlst8 (MTOR associated protein, LST8 homolog (S. cerevisiae))
- C1qbp (complement component 1, q subcomponent binding protein)
- Wdhd1 (WD repeat and HMG-box DNA binding protein 1)
- Cul2 (cullin 2)
- Yy1 (YY1 transcription factor)
- Ppp2ca (protein phosphatase 2 (formerly 2A), catalytic subunit, alpha isoform)
- Plaat3 (phospholipase A and acyltransferase 3)
- Sh3glb1 (SH3-domain GRB2-like B1 (endophilin))
- Dync1h1 (dynein cytoplasmic 1 heavy chain 1)
- Polr1a (polymerase (RNA) I polypeptide A)
- Plaa (phospholipase A2, activating protein)
- Specc1 (sperm antigen with calponin homology and coiled-coil domains 1)
- Wdr12 (WD repeat domain 12)
- Ccnc (cyclin C)
- Smu1 (smu-1 suppressor of mec-8 and unc-52 homolog (C. elegans))
- Srgap2 (SLIT-ROBO Rho GTPase activating protein 2)
- Ap1g1 (adaptor protein complex AP-1, gamma 1 subunit)
- Pld4 (phospholipase D family member 4)
- Zfp292 (zinc finger protein 292)
- Rnf13 (ring finger protein 13)
- Med15 (mediator complex subunit 15)
- Csde1 (cold shock domain containing E1, RNA binding)
- Lrp6 (low density lipoprotein receptor-related protein 6)
- Spred1 (sprouty protein with EVH-1 domain 1, related sequence)
- Cbfb (core binding factor beta)
- Oxsr1 (oxidative-stress responsive 1)
- Nrp2 (neuropilin 2)
- Qki (quaking, KH domain containing RNA binding)
- Usf3 (upstream transcription factor family member 3)
- Arid2 (AT-rich interaction domain 2)
- Prpf40a (pre-mRNA processing factor 40A)
- Lrp1 (low density lipoprotein receptor-related protein 1)
- Stx12 (syntaxin 12)
- Fnip2 (folliculin interacting protein 2)
- Arpc4 (actin related protein 2/3 complex, subunit 4)
- Prkacb (protein kinase, cAMP dependent, catalytic, beta)
- Smim14 (small integral membrane protein 14)
- Klhdc3 (kelch domain containing 3)
- Kmt2a (lysine (K)-specific methyltransferase 2A)
- Trim14 (tripartite motif-containing 14)
- Mospd2 (motile sperm domain containing 2)
- Xrn1 (5'-3' exoribonuclease 1)
- Heg1 (heart development protein with EGF-like domains 1)
- Rock2 (Rho-associated coiled-coil containing protein kinase 2)
- Prkrip1 (Prkr interacting protein 1 (IL11 inducible))
- G3bp2 (G3BP stress granule assembly factor 2)
- Cebpb (CCAAT/enhancer binding protein beta)
- Cox11 (cytochrome c oxidase assembly protein 11, copper chaperone)
- Cd44 (CD44 antigen)
- Mob1a (MOB kinase activator 1A)
- Cdc50a (cell division cycle 50 P4-ATPase accessory subunit A)
- Zeb1 (zinc finger E-box binding homeobox 1)
- Cntrl (centriolin)
- Laptm5 (lysosomal-associated protein transmembrane 5)
- Commd10 (COMM domain containing 10)
- Prelp (proline arginine-rich end leucine-rich repeat)
- Afdn (afadin, adherens junction formation factor)
- Atp2b1 (ATPase, Ca++ transporting, plasma membrane 1)
- Ddx17 (DEAD box helicase 17)
- Tmem106a (transmembrane protein 106A)
- Spopl (speckle-type BTB/POZ protein-like)
- Bcl7c (B cell CLL/lymphoma 7C)
- Rnf213 (ring finger protein 213)
- Rpp25l (ribonuclease P/MRP 25 subunit-like)
- Bltp2 (bridge-like lipid transfer protein family member 2)
- Ufl1 (UFM1 specific ligase 1)
- Kdm4a (lysine (K)-specific demethylase 4A)
- Prnp (prion protein)
- Cltc (clathrin heavy chain)
- Ttc17 (tetratricopeptide repeat domain 17)
- Ccdc6 (coiled-coil domain containing 6)
- Tln1 (talin 1)
- Hbp1 (high mobility group box transcription factor 1)
- Akt3 (Akt serine/threonine kinase 3)
- Igf2r (insulin-like growth factor 2 receptor)
- Osbpl9 (oxysterol binding protein-like 9)
- Vps35l (VPS35 endosomal protein sorting factor like)
- Rubcn (RUN domain and cysteine-rich domain containing, Beclin 1-interacting protein)
- Pfkl (phosphofructokinase, liver, B-type)
- Tarbp1 (TAR RNA binding protein 1)
- Irf2bpl (interferon regulatory factor 2 binding protein-like)
- Abca1 (ATP-binding cassette, sub-family A member 1)
- Cacna1a (calcium channel, voltage-dependent, P/Q type, alpha 1A subunit)
- Ckm (creatine kinase, muscle)
- Atf6 (activating transcription factor 6)
- Ankrd52 (ankyrin repeat domain 52)
- Map3k1 (mitogen-activated protein kinase kinase kinase 1)
- Nek9 (NIMA (never in mitosis gene a)-related expressed kinase 9)
- Cdh19 (cadherin 19, type 2)
- Top2b (topoisomerase (DNA) II beta)
- Man2a1 (mannosidase 2, alpha 1)
- Gm27021 (predicted gene, 27021)
- 6030458C11Rik (RIKEN cDNA 6030458C11 gene)
- Zbtb34 (zinc finger and BTB domain containing 34)
- Ptprs (protein tyrosine phosphatase receptor type S)
- Pgs1 (phosphatidylglycerophosphate synthase 1)
- Spart (spartin)
- Scamp2 (secretory carrier membrane protein 2)
- Riok3 (RIO kinase 3)

microRNA: mmu-miR-148b-5p
